Organism: Homo sapiens
Source: Harmonizome dataset GTEx Tissue Gene Expression Profiles
Set type: tissue
Association: gene-tissue associations by differential expression of gene across tissues
Measurement: gene expression by RNA-seq

High expression (1489):
UPK2 UPK1A OSBPL9P1 KRT18P1 PEX14 KRT8P25 ACER2 OR4C11 ZSCAN5C RPS26P2 UPK1A-AS1 ALG1L1P LACTBL1 SNX31 DCAF8L1 LINC00865 BTBD16 VPS35 FMO8P ANKRD27 CDC27P1 DHRS2 OR10H1 OR7E15P ID1
TRPC6P1 KRTAP5-9 ATP1A4 CBY2 GCLC MEIS3P2 WFDC13 PIR PLA2G4A ZNF79 SNORA3A ZNF888 INTS4P2 UBR4 UPK3A CCT6A2P OR5D14 SMARCC1 TACR3 OR1L6 FAM90A10 ZNF846 SLC2A8 ATE1 ZNF277
OSBPL10 WFDC10B SIGLEC15 NUFIP1P1 MIR1254-1 PDCL3 RPL37P1 LINC00615 HSPD1P6 OR51A2 RBL2 UPK1B SLC25A6P2 OR1G1 MSX2 METAP1 PRAMEF1 KRT8P44 RBMY2FP OR4N5 PTGS1 TEKT5 OR5M11 EEIG2 LSM11
PRY EEF1A1P17 ZNF816-ZNF321P TOP2B OR7E87P TUBB8P1 PADI3 ZNF552 SLC29A3 HOXA1 PLA2G2F TRPA1 WFDC11 FMO9P OR4D9 SLC26A5 NCOA2 CDC42BPA RNASE10 CACUL1 SSH3 UCA1 TMC7 LINC02870 MIR4469
OR5M6P USP17L16P ZNF626 UPK3B ENTREP3 ZSCAN4 KCTD18 C8orf44-SGK3 RPL36P4 KCNH4 OR10A4 ATP5MGP2 UFL1-AS1 THEM6 ZNF320 MIR93 HOMEZ IGHV3OR16-8 RNU105B OR7E163P OR13A1 PRB3 TLK1P1 ZDHHC20 RNA5SP320
RPL7P48 OR1L1 FSBP OR7A11P TEAD1 OR4C50P CCDC169 CRTAC1 OR10H5 ZNF845 OR2G3 GPR156 SLC14A1 SGPL1 CLEC3A FMO7P HSP90AA4P ACTR3BP6 OSR1 TOR1AIP1 CDC23 ABCC4 OR10H2 MID1 OR8I1P
IL9R SLC29A4P2 OR1L3 ZNF440 ELOA3DP HNRNPA1P3 OR7E10P TRERF1 CASC9 PSMC1P7 EVX1-AS NADK2-AS1 RPL5P33 SPINT4 UBP1 OR8U1 ELOA3BP TUBB4AP1 ZNF816 TNFRSF21 CCSER1 ARFGEF1 SPTSSB EI24P1 TRIM51
ENTPD7 FER1L4 OR7E43P MTMR8 TRBV6-9 OR4D1 RDH14 SHROOM1 UGT2B28 OR9K2 BRAF NPEPL1 SPMAP2L WASF3-AS1 OR7E121P H3P44 BCAS3 IFNWP18 PGM5-AS1 ACTR3P2 ABCA15P NPM1P35 ASTL GCNT4 ERC1
ZNF28 UNC45A ZNF561 OR9G1 SNORA36C HYAL6P WDR77 APOL1 PRDM9 KRT18P32 PRDM6 SAMTOR SATB1 VGLL1 OR10R2 PKMP2 SNORD36A LTV1P1 KDM3B SLC9A9 IFNWP9 SLC25A28 ARHGAP1 TAS2R16 PIP5K1P1
PSORS1C3 TOX4P1 SLC5A7 OR4B1 TRIM51HP SNX29P1 AMD1P2 RPL17P25 CDK8 SPANXN4 MIR555 TP53TG1 MEIS3P1 OR2Y1 SLITRK6 HNRNPA3P13 ANKRD20A10P OR7E22P ACOXL ENO1P1 TBC1D3C IPPKP1 EEF1GP4 RPL29P22 DGKH
EDARADD OR1H1P IRAK2 RPL23AP78 CROT UGT1A8 LINC00424 FAM138E AIFM1P1 OR5AR1 OR13H1 PDPR ANKS1A DNMBP-AS1 IL21-AS1 PARN SNCG GDF15 ST13P21 BTF3P5 NUDT19P3 OR4F7P TBX20 OR7A10 NIBAN1
OR4Q3 MIR616 IFNA10 RPL34P31 SNORD69 OR4K1 AKR1B1P2 COL24A1 RALGAPB ZNRF2P1 MIR2277 OR10G8 ABT1P1 OR8B12 DNM1P49 ZDHHC20P4 THG1L YPEL5 ADH5 WNT8B CCDC138 OR8H3 OR1P1 ZNF733P OR10AG1
SEMA5A-AS1 B4GALT4-AS1 H3-4 NPFFR2 SCUBE2 FSTL4 RPL32P34 EVX1 TMC1 TRIM51CP ZNF658 WBP11P1 SCN11A TXNRD1 CHIAP3 TANGO6 RNU6-1 ABL1 CD24P2 HS3ST5 KLHL42 OR2M1P WLS OR6C75 CHMP4B
OR5L1 NBPF2P BMP2 PRKACG WASIR1 ZNF134 WNT5A-AS1 CLMB RPL5P6 OR8I2 SEPTIN7P3 UBTFL2 ANKRD65 SNORD71 ERMP1 GNAL OR5D18 OR6K6 KIF13A KLF17 SLC25A5P2 CYP4F23P TRIM49D1 DNMBP TMEM97P1
CYB5AP5 OR4C10P SCARNA6 OR7E136P YWHAQP7 NPAS2 KARS1P1 PHLDB2 WDR48 MAGEB10 PPP2R5C UBE3B MIR5091 PSCA MIR29B2CHG OR6C3 NBPF22P PTPRQ MIR579 WDR82P1 ARMC10P1 OR7D2 OR11H4 RPS27P1 MUC8
PGM5P2 SNORD19 PPM1L FAM86JP PARP1P1 OR5I1 DNAJC1 OR10A5 PTCD1 SPATA31E3P OR11H5P TRIM16L MYCL KANK1 RNY4P26 OR4F4 GSTM1 BCAT2 SCYL3 OR4D11 TCP1P1 OR51D1 IL9RP4 RAB23 CTBP2P3
POU6F2 FAM78B PRKAG2 RAB42P1 MRPL10 OR4C12 OR5B2 MBD5 ATP7A POTEB ACSM6 MARF1 OR10K1 RPL7P31 RNF19A MIR574 CNGA1 RSBN1L RBFOX3 KRTAP19-8 KRTAP5-10 RPL8P2 ZNF813 JRK DDX10P2
NTAN1 ZNF486 LCE1E S100P SPOCD1 RPF2P1 TPST1 CABYRP1 NADK2 EP300 GAPDHP64 OR4K15 CUTC DUSP2 PARGP1 GAPDHP21 ADH5P4 RPL5P16 HOTAIRM1 ENTPD3 TPM3P4 ARB2A SYPL1 MLLT10 SOHLH2
ZNF705CP DCUN1D1 DFFA SYT8 RIPPLY3 EGLN3 PPP6R3 TRIM60 RPL18P13 LEAP2 MIR1289-1 IFNA16 WNT5A UGT1A11P NF1P6 MCCC1 DUTP4 DNM1P38 SNORD116-6 OR8G3 COX15 OR7E8P BECN1 OR8H2 FYCO1
TAX1BP1 LRRFIP1 WFDC10A MARCKSL1P2 OR8B8 CYP4F10P OR5P3 P2RY14 BAG1 OR1M1 ASXL2 THRB-IT1 ZNF702P SEMA3E ARHGEF9-IT1 ZNF861P LRRC3B MIPOL1 TAB2 DMBX1 P2RX1 OR1J2 PCBP2P3 LYZL6 SNORD103B
COX4I1P2 MIR1260B UGT1A6 EIF4A2P3 OR4C7P SH3GLB2 LONRF2P1 DNTTIP1 PCMTD1 OR51V1 PKIG DEFB129 GLULP6 AKR1B1P6 UFL1 THAP8 KRT8P2 OR10A3 KRT8P22 SEPTIN8 KRT8P41 OR7E62P TOB1 IGHV3OR16-13 OR2U1P
MAPKAP1 ACP6 ABHD17B PRICKLE4 SPATA31D1 CYP4F8 CCNG1 POM121L12 RNU6-2 CHERP MCHR2 PRAMEF22 OR8K1 RPL7AP38 HMGN2P8 OR10A7 RPL12P2 SLC46A2 TRIM31 OR1J1 PYGB LINC00161 RPS23P5 TASOR KCNS2
OR5P2 GATA3 OR4X1 MIR3177 PLCD4 RPL5P9 NPHS2 RPS4XP10 MRPL2P1 IGKV3OR2-268 MIR194-1 FDPSP4 OR11H2 PLCD3 EEF1A1P24 OR52A4P CHMP3 NR1H2 SNRPEP5 DNM1P32 RPS12P24 SLC1A5 HNRNPRP1 OR4E2 PUM2
OR4A5 PPP1R12A EFCAB14 POU5F1 ERVV-1 BRI3P1 COL19A1 IDH1 PIGZ RSU1P1 AHCYP2 DAOA RNA5SP445 ITGA5 ZNF480 PALLD B3GAT2 MAGEA7P RUVBL1-AS1 PLPPR4 TBC1D21 POU5F1P4 GNPATP MIR4492 OR8B9P
CDH26 ERLIN2 ATP8B1 RGS21 AHR CSHL1 OR1Q1 MYOF PTCHD3P1 TBX6 PAICSP5 CMTM6 PPFIBP2 CNTN3 WWTR1-AS1 USP12PX NFE2L2 MRPL20P1 AGBL5 FAM13B STON1-GTF2A1L FAM174B POU6F2-AS2 MIR4744 TSSK5P
BMP5 BHLHE23 UTP11 VPS72 SOS1 RPE SLC2A9 STRN3 ZBTB8OSP1 PITPNB ENAH ANKMY2 OR14J1 AFAP1 KLHL36 OR8H1 PPP2R5E KAT7 OR2D3 HMGN2P41 SIN3A OR51M1 SLC35E1 TSPY8 C11orf40
EI24P2 MRPL45P1 PPP4R3C TMEM68 HNRNPA1P73 ZNF402P PTCH1 OR2T27 OR4D10 WFDC3 BHLHE41 FBXO8 TMTC3 PLCB1 IL21 ADARB1 OR4P4 CRAMP1 MAFG NAALADL2-AS1 DCLRE1C SPTBN5 PHC3 UBE2Q2 IPO7
ZNF768 DNAJB3P KRT8P47 TTC23 MRPS10P2 CUL1 MIR302B MORC1 GOLGA6L6 PCED1CP ESX1 LRIT1 ANTXR2 SOX30 NAALADL2 THUMPD1P1 EIF5AP3 ZNF268 SLC20A1 RNA5SP233 RPS20P24 RPS10P20 TNFAIP2 CTBP2P1 PPM1N
TMEM108 ZNF66 OR2W5 LINC00502 MIR210 HOXC13-AS UNC93B8 NPAP1P2 NCKAP1 NIPAL4 TERF1P5 CYLC2 LINC00930 GNG12-AS1 ANKRD50 GSTM2P1 MR1 CREG1 GUCA1C NAALADL2-AS3 OR9G4 CDC42-IT1 UNC93B6 TRAV28 ZNF284
OR4C9P FAHD2P1 OR5W2 OR2L8 TBX4 TMEM105 SCARNA15 UBE4A CYP4B1 SPINT5P COG3 ZMYND11 SRD5A1P1 STAU1 PRAMEF6 INTS4P1 ATF7IP2 RAD50 FAM117B CXorf49B RPL39P38 ZFYVE9P1 OR13C4 ZNF322 HNRNPA1P43
CSDE1 ARHGEF18 SPATA31D3 SCCPDH ADGRG6 LINC00910 TEX13A MAPK9 LYPLA1P3 ADAM30 BAG2 DEFB123 GLP2R SCARA5 CEP104 SNORD88A MIR224 CNTN1 ENTPD5 TPM4P1 FABP5P6 DYNC1I1 ZFAT-AS1 MS4A5 IGHV1OR15-9
SYDE2 OR13C3 UBL7-DT ZNHIT3 TIRAP OR10H4 C8orf82 KCND3-IT1 RNA5SP21 COLCA1 OR1N2 RNASEH1 TCHHL1 RTF1 FARP2 OR6Y1 BTBD10 SLC6A6P1 CDIN1 SLMAP TRAFD1 TPSP2 BBLN EXOC5 KDM3A
COL6A4P1 USP12PY SYNM RNU5A-3P CXADR VSIG2 BSX IPO7P2 BTF3P9 STEAP2-AS1 ZNF562 TFDP2 ANOS2P CRX USP8 LDAH SRC PDCL3P5 SAE1 DNAJB8-AS1 HNRNPA1P56 OR10A6 NF1P2 PSMC1P12 FOXF1
IGLV8OR8-1 VSIG1 GLULP3 DENND4C NMT1 CCZ1 HLA-P HTR7 OR2Z1 EDAR PRAMEF10 DEFB125 OR5T2 TM9SF2 ZNF818P CDC42EP5 LINC00491 GJA10 TKT LINC00917 ACTC1 SRMS MTND1P6 NHS-AS1 LRFN5
UGT1A5 MECOM EI24P4 CCDC179 RNA5SP492 CDR2 VWA5B1 AMOTL1 AARD RBM22P3 UGT1A13P TSEN2P1 ALOX12P1 SPMIP8 RBMY1A1 PRDM2 RPL36AP43 GPX1P2 OR5H1 FZD7 OR5BB1P KRTAP22-1 PPIAP3 SRPX2 ANKRD60
BTBD8 ATIC MIR3944 SEPTIN10 AP1S3 SLC25A26 GUSBP5 PSMG2 MIR658 PLPPR5 PEX13 RPS2P45 NFYAP1 TDH SNX27 PRICKLE2-AS3 ASH1L OR4C46 DIXDC1 UPF2 PLAC1 OR7G2 ZHX3 UGT1A1 VN1R78P
UGT1A2P TRIQK UBL5P2 TMEM97 NACC2 KRTAP15-1 GDE1 GNGT1 THOC5 CFL1P8 DNAAF9 RBPMS LRSAM1 ORAI3 OR4K5 CIPC LATS2-AS1 SLAIN2 OR10G9 HYAL4 NBR1 USP34 KIAA0586 OR8D2 SPAM1
CTD-2337A12.1 OR5T1 OR5AN1 PRAMEF4 AAR2 CCDC60 RPL27AP RAD23BP1 MAP3K20-AS1 MARK2P11 GH2 RPL6P25 OR5B3 OR2G2 SVIL2P OR10J1 ARMC1 SLC9A1 RPL3P12 ZFAND3 KIZ RAP1A NPBWR1 PSMD12P1 OR2D2
SBSPON SCMH1 IGLV2-34 DDX47 FBXO38 CCDC91 PABPC1P2 PELI2 WEE1 MAGEA11 SPATA31E1 SNX19 LZTS2 KRT8P24 SLC4A7 CYP24A1 PRAC1 GID4 OR1A2 MRPS31P5 FGF6 BRAP OR7E91P OR7E4P OR6C70
CT47A6 RNA5SP132 OR5E1P IFNW1 PITX2 PRDX2P1 CNTNAP5 SPATA31B1P RBBP4P5 CAPS OR7G1 TPBG RNA5SP154 RANBP3L CPA6 DOK6 FOXQ1 H4C7 FXYD6P1 SLC9B1P2 CHRM3 ERP27 RALBP1 ALDH1B1 DLX6-AS1
LINC02089 BOK-AS1 QRFP C5orf34 PRAC2 GJB7 TLN1 SNX18P7 TERF1P3 SNORA5B TUBB8P8 CDC14B MESTP2 USP9X BMI1 TCAF2P1 KAT6B TCEA1P2 KLHL5 TAS2R38 WWTR1 RNASE9 SNRPEP6 DNAJC13 KRT18P40
HNRNPCL2 MRRFP1 KEAP1 TRIM48 FTH1P24 HPS3 RNA5SP511 VCL DEFB128 API5P1 SYNJ2BP RPL5P10 HMGB1P39 OR5H7P ASB5 RPL7P36 OR6B3 SPTLC1P3 BHMT TMEM64 CTSL3P TALDO1 SPINK4 LYPD6 JCAD
HOXD1 OR2C3 CDV3P1 OR8J3 MEP1AP2 TMTC2 ZSCAN5DP PRR21 CEP85L BTBD7 SGCZ PIAS1 HRH3 GATA2 TOMM70 SYTL2 MFAP3L TWF1P1 KRT19P3 HAS3 OR4M2 SNX19P1 ZNF90 SNORA80B PTPRR
YY1 SDAD1 REL STON1 STAT6 ANO6 LAMTOR3P1 MED28P3 THRAP3P1 CSGALNACT1 WDR88 ARIH2P1 TRIM44 ALG1L5P MED1 KRTAP5-8 SIGLEC25P RPL7P41 HMGB3P27 OR52E2 PLD6 ZNF223 MIR3618 BMP4 MYCBP
C1QL3 IGLV3-29 FLII MRPL49P2 ANXA10 PGAM1P12 EIF4EBP2 FCRLB HIF3A JMJD7 SRGAP3-AS3 IL1RAPL1 PYROXD1 HMGN2P21 SNORD116-24 ZNF737 IGHV3-75 ZBTB12 KRTAP9-2 PSG7 ST8SIA1 KLHL21 ST13P12 OR6Q1 ZNF468
OR4B2P PPP1R11 NAA30 CDKL5 FAM120A MIR1276 KYAT1 COL4A6 CRIP1P2 RAI1 HSP90AA5P ZNF358 MUSK RPAP3 ZDHHC7 USP17L14P PMM2P1 KRR1 PGDP1 EEF1DP3 OR8S1 CCDC136 PTGIS FILIP1 DRD1
DEFB116 NUDT13 CHTF8 CAMK2G PIPSL OR6C76 NPS FOXP2 IL1RAPL2 SDHCP1 SH3BGRL RXFP4 ACTR8 ERI2 LINC02875 FABP5P14 DTNA ZNF877P TUBBP5 OR52A5 KRTAP10-12 OSTCP6 SNX14 CACNA1C-IT2 RPRD1B
DBT ADGRD1 STAU2-AS1 RAB15 NCBP2 RABGAP1 FAF1 UGT1A4 RPL21P129 TLK1 SPACA5 LARP4P RNA5SP52 RPL13AP3 SPON1 AP3M1 PPARG RN7SKP1 TAAR9 SCARB2 CCDC69 OR4D8P KRTAP10-8 STN1 SRP9P1
LINC00900 RPS27P27 MAGEA8-AS1 SP6 PGM5 CCNF STAM2 HPGD MAP3K20 ATP6V1G1P3 GBP2 PRDX2P2 CYP4F11 RD3L LARP7 GNPDA1 MEMO1 PTCD2P1 CACNA1C-IT1 KRT82 OR1J4 SUN5 FKSG49 SQSTM1 OR5K3
LONP2 TCEANC2 PDE4D OR10J2P RPSAP1 GTF2I MIR491 BTF3L4P1 IQCJ-SCHIP1 CDC42BPB OR2J2 NDNF CYP4Z2P RPL32P33 ERCC6L2 PYROXD2 MYL10 TMEM260 FNBP1 CSNK2A3 MIRLET7F1 MBNL3 OPA1-AS1 IPO8 OR51L1
ADNP GRM7-AS2 ATP5MGP6 RNU5A-6P IGHV4-80 LINC02871 OR3B1P NT5DC3 RNY4P8 RPL35P3 GPD1L MAST4-AS1 RNU2-5P LINC00163 NRDE2 APCDD1L PPP1R37 OR6S1 CCNQP1 OR6A2 OR2P1P GABRA3 UNC93B2 OR11H1 CAPN8
CNN2P6 PTPRK TSPY7P NADSYN1 WDR89 UBR5 SCUBE3 NME4 KBTBD4 DAOA-AS1 HOXA13 CTSH CYP4F12 TRPC3 DDI2 GJB4 KTN1 SOBP PLCD1 VWA1 DCP1B LSM3P4 UST FLOT2 EIF4G2
PARL SLC25A5P8 CTAGE1 VN2R11P PM20D1 ST13P14 ST3GAL5 FAT1P1 IFNA17 CXADRP1 ALKAL1 TMPRSS4 OR10A2 SMARCA5-AS1 TJP2 NALF1 ACTN1-DT TRIM49C OR10X1 MCIDAS DSCR9 ANP32CP CYCTP RNA5SP305 OR51F2
ARID1B CILK1 AZIN1 SEMA3A KLHL11 PLBD1 TOMM20L ZDHHC4 IGHV1OR21-1 OR7A1P MIR31HG PSG10P MRGPRX4 HOXC13 ADAM10 HAND1 CHRM2 GPR39 OR5P4P HMGB3P20 QSOX1 OR5L2 OR8G7P BAMBI ZXDB
SLC7A5P1 PSG2 GJC1 HHIP CCT6P4 MIR937 PRICKLE3 GNL3 GML OR4D2 TRIM63 MTCL3 TTF1 ITIH5 RNASEH1P2 PCAT4 DUTP7 UBA52P7 ZNF649 OR8B3 SLC25A5P3 RNF26 CIZ1 AKR1C2 ALDH1L1-AS2
PEX12P1 OR4C2P TBC1D3 FENDRR RASSF3 NTS RBBP4 SRD5A2 MEIS2 FLNB-AS1 IRF2BPL TNNI2 FBXO30 SPINK1 SLC35E3 ARL14 SHH ABCC5 CACNB4 GOT1L1 KRT8P35 ZNF613 LINC00265-2P PGK2 ARMH3
PPP1R12BP2 TRAV30 FAM185A GPR78 ACSL5 CENPIP1 BTBD7P1 GAPDHP73 OR5P1P JADE2 SRGAP3 CTAGE13P GOLGA2P4 H2AZP6 PRRT3-AS1 TOX4 PRKD1 OR7E83P SPG11 EEF1A1P26 CCDC185 KRT8P21 MIR2355 RPLP1P13 TLR3
LIN28B TRIM43CP DCPS HNF4GP1 SEPTIN10P1 IFNE UNC5B CDYL2 MSL3B BMPR1AP2 PDZD9 ERGIC2 SUMO2P1 HOTTIP ERCC4 DHX9P1 FRY OR4C13 OVCH2 TMEM252 PIGP DSTN ISCA2P1 WAC RPL31P20
MUSTN1 OR7E55P ANKRD18B MRPS33P2 IGHV3OR16-9 EPB41 UBOX5 OSTN MIR580 PCP4L1 PCDH7 LECT2 TUBB8P5 ACTN1 DEFB126 AGBL5-AS1 MTCL1 VN1R4 NCKAP1L TAS2R7 BTBD3 POGK VWC2L LINC00905 PDZRN3-AS1
ZBTB45 MIR181A2 KCND3 SPATA12 LINC00511 PTP4A2 SVIL OR2A5 ZNF222 TRAK1 MAF1 MAP1A HFE SHISA5

Low expression (832):
GAD2 SPRR2G FEM1AP4 NPM1P43 PPIAP30 C2orf80 SNORA74B RALYL SNORA59B ATP6V1G1P6 GAPDHP51 HMGB1P7 RPL7AP65 VAV3-AS1 PSPHP1 HBBP1 NDUFB4P1 ARPC3P5 SNORD100 KRTAP3-2 UBE2D3P2 RNU5E-10P FLT1P1 RPS27AP3 CPLX4
KRT31 MIR3125 GAPDHP16 MT1CP RNVU1-18 RNA5SP434 SNORD57 RPL36P2 HIGD1AP17 DGAT2L7P TRAV41 LCE5A WWC3-AS1 MYOD1 LINC00868 CD177P1 RAX2 C5orf46 ZNRF2P3 SPATA13-AS1 OR2A3P SNCB EEF1A1P34 TUNAR PRR9
RPL7AP34 SLC25A1P3 CTSLP1 TMEM210 LINC00443 RPSAP47 IGLVIVOR22-1 DBX1 NAT16 TNNT1 LHFPL3-AS1 SDIM1 LINC00645 RPL21P132 LORICRIN RSF1-IT2 TAL2 KCNV1 RNU1-2 OLIG1 PIN4P1 DLGAP1-AS5 FEM1AP2 HBQ1 PMCH
RSU1P3 LINC00330 EIF4BP5 LINC00906 OTOG MOG MYH1 CLDN24 BSND FAM41C SFTPC ASB18 TRDN PYDC1 PDZK1P1 TERB2 SFTA3 RLIMP1 SYF2P2 VSTM2B IMPDH1P6 ZIC1 NEUROD2 GHRHR ASB11
HBM HMGN2P4 PKLR IMPA1P1 TNNI3 KRT2 GVINP2 ATP5MF-PTCD1 NCAN NPPB ZSCAN10 NPPA ADGB CLC OLFM3 ATP11A-AS1 CHAC1 VTI1BP2 MTND5P12 ASS1P5 RNASE13 RPL21P8 C11orf52 RNY5P8 SCARNA3
B3GNT4 LINC00977 SNORA14A RPS10P28 PAGE1 DPPA5 ZNRF3-IT1 LCE1D MIR4635 RNA5SP450 MIR1238 GHSR GAPDHP23 MTHFD2P6 LYPD8 GCSHP4 SNRPFP4 C11orf71 KRTAP4-11 IQCF5 RPS2P39 SCARNA1 HMX1 RNA5-8SP6 VPS25P1
H2AC9P OOSP2 RPL34P21 RBPMSLP PA2G4P1 ATP6V1G1P4 KRTAP4-8 RNA5SP399 RPS10P2 SDCBPP1 MMD2 ITPKB-AS1 RNA5SP67 SNRPD2P2 ZNF695 MRPS21P6 FNDC1-IT1 SRGAP2-AS1 TSGA13 SETP16 SMIM23 LHX1 SLIT1 LINC00347 SLC9B1P4
HSD3BP1 AQP12A YBX1P8 SNX6P1 LINC00460 CXorf66 H2AC14 POM121L1P ZNF286A GRM5-AS1 RPS29P12 MIR7515 PRLH MB SCN1A SERPINA12 GMNC FGF23 CBX3P3 FAM90A13 VGLL2 ERICH6B NRAP NCR2 RPS26P8
ZNF859P MAGEC2 SFTPA1 GAL3ST3 TCL1B RPS18P1 DSC1 SNORA38 MRLN KRTAP11-1 PPAN CNN2P4 MIP POU3F3 MYL11 SNORA50C TRH NXF2 FTH1P4 ARHGAP26-AS1 CDH15 MIR7162 C11orf42 SNORA58 OSTCP8
EIF4A1P7 KRT18P62 SNORD14D COX6A2 DCSTAMP ALAS2 MYPN CAMKV FOXD4L6 FMC1 MIR4723 SDHCP3 MIR4441 HLA-DPA3 FAM204BP OR1F2P SNORD58B SSX1 DHFRP2 SNORA17A RPL23AP4 KRTAP9-3 RPS29P22 CYCSP29 GOLGA7B-DT
MIR33B CTNNA1P1 CBX1P3 PA2G4P2 RPL22P18 PIK3R2 SNORA71D RPL34P33 RNY1P6 SNORA70B SNORD105 MT1HL1 NDUFAF4P4 HMGN2P27 NOXO1 CDC42P1 RPL17P26 KRT18P58 MIR643 UMODL1-AS1 MIR26A2 MAGI2-IT1 CTAGE14P RPS5P3 GUSBP8
SCRT2 MAGI1-AS1 UQCRHP1 ATP6V0E1P3 RPSAP51 MIR3191 TUBA3GP PIGFP2 RPL36AP48 ATP6V0E1P2 COX5AP2 OR4F21 MIR4653 TMEM247 GPR32 RPS14P4 TAS1R2 LINC00320 MT4 OR52T1P MIR193A ASNSP5 KRTAP2-1 KRTAP2-2 S100G
VCX2 SLC17A6 NYX GSTP1P1 RNA5SP496 DSCR8 HMGN1P9 RCBTB2P1 ANXA2P3 NIFKP3 OR56A4 SPANXD CDRT15P3 MTND5P8 SPANXN3 KRTAP21-1 POLD2P1 C4BPAP2 MIR1302-5 HMGN2P31 PAICSP3 MOS RNF7P1 TLX3 CIB3
H1-8 TULP3P1 PAICSP6 PTCSC3 DAPK1-IT1 MIR4732 DKFZP547L112 TRIM51JP LRRC72 PPP1R2P2 LONRF2P2 OR4F6 BECN2 OR14I1 OR10J5 TP53TG3C CCL1 RPS8P6 CAPNS1P1 FABP12 MAS1 LINC01555 NANOGP1 MYL1 CLDN10-AS1
TUBA8 LOC100419842 MYBPC2 NUS1P3 RSL24D1P2 FOXB1 IFNL3 RBM43P1 SNORD14C OR2A15P MYH6 MTRNR2L1 PRR32 RAX OR2AG1 LUCAT1 ALG1L14P SNORA68 MIR589 ZNF716 IL9 SPATA45 MYL7 FNTAP1 KCNJ4
LCE1A HCG21 HBD PGAM1P3 SFTPB ATP5MKP1 KRTAP1-3 SNORD14E BASP1P1 PYCR1 MRGPRG-AS1 GABRA1 PPIAL4D HMGB1P27 CLLU1-AS1 SYNPR CCDC177 PABPC1P1 SLCO1A2 DGCR5 ARPP21 BPIFC AMER2 SNORA41 LINC02898
MLIP-AS1 G6PC2 SCARNA7 PAX6 RASA2-IT1 NPM1P24 KRTAP5-1 HIGD1AP16 CHAC2 ATP8A2P3 PF4 KCNJ9 IGF2BP1 H2BP6 SLN TOP3BP1 CEACAM19 MYL2 GLT1D1 PTCRA TUBB4BP2 RPL23AP23 MTND5P2 PNMA6A PCBP2P1
HMGN2P17 SEC16B ODAPH PHPT1 USP12-AS2 TMEM151A NXF4 GAPDHP58 CGREF1 CALB1 CLYBL-AS2 C8G C10orf53 SNORD117 MIR602 SRP68P3 MIR5194 GAPDHP45 EIF4E2P1 OSTCP1 RPS15AP18 NAP1L4P3 RCC2P4 PPP1R2P10 MIR4786
BANF1P4 FXYD6P2 EIF4BP9 SNORD116-2 ENTR1P2 RNY4P6 RPL27P12 OR55B1P OR14K1 TVP23CP1 NUDT19P4 RN7SL5P NPM1P21 RN7SL3 EEF1A1P7 KRT18P6 CSTF3-DT RNY4 MRPS6P2 MYL12BP3 OR6B1 TPM3P8 GRPEL2P2 MIR1236 RPL15P20
KRTAP4-5 MIR4775 RNA5SP464 RNU5E-1 BLOC1S3 NRBF2P4 CYCSP39 CT45A5 MIR181D HMGN2P38 EIF3KP2 RPL7AP71 ZNF317P1 MIR3620 GNG13 NKX2-1-AS1 SUCLA2P3 DUSP21 NANOS2 KRTAP12-1 NIPA2P4 OR6J1 TRGJP MPTX1 VTI1BP1
HNRNPCL1 PRM3 TREML5P TMEM225 RPL29P2 IGHVII-44-2 IGKV1OR10-1 LINC00616 UBBP2 OR4A47 SNORD3C SNRPGP3 TRBV10-1 DNM1P17 MTND2P2 UGT1A12P LINC00681 F8A3 MIR519A2 RPL21P109 TSPY2 GAPDHP54 HNRNPH1P3 SMIM21 LINC00381
AZGP1P2 PHB1P4 C1QL4 RPS15P5 SORCS3-AS1 TRBV7-1 ZCCHC13 S100A7A PHB1P11 HNRNPA1P50 MTND4P11 GNAT3 OR1D2 OR5M1 CLEC19A IFNA6 SUB1P2 TPMTP1 OR51A10P CAMK2B LINC-ROR AHCYP5 OR2B6 LINC01014 MTND1P23
ST3GAL6 TRBV29OR9-2 TAS2R30 CPA4 CYP4F62P TAS2R50 NOP56P1 ADGRE3 ASAH2B HNRNPA1P5 PPIAL4A IDI1 LINC03040 NOS2P3 OTOS NKX2-1 RPS18P13 PLAC8L1 NACA4P SEPTIN2P1 ASNSP1 RFK BEX1 SNORA2C GNAT2
KRTAP1-1 APOBEC1 MSGN1 ALDOB OR5H8 HRK SLC35B1 IGHV3-38 MIR421 COX6B1P5 HSPA5 MIR181A1HG TLX1NB GFRA4 TAFA3 CA5A INGX ATP5F1AP1 DNAJB11 AIRN MIR7-3HG GGTLC3 CRYAA GAPDHP33 C3orf22
MYH2 MYH7 TIGD3 KRTAP5-2 OR2W2P ARPC3P2 TLCD3B RNU6-6P RTN4R CCDC140 H4C15 GSTA7P RPL7P4 ATXN8OS BEST2 SLC35F3 MTHFD2P7 OR7E89P LINC00326 LSMEM1 EIF5AP4 DDN SNORA1 HNRNPA1P12 KRT18P31
TPRG1-AS1 SEC61G SMKR1 RGSL1 PRMT8 RPL21P4 KRTAP5-AS1 GAPDHP60 H2BC15 AKR1D1 EEF1DP5 CHCHD4P4 SNRPGP9 RNA5SP379 MIR1255A RNU1-11P MCCD1 TSEN15P1 RNA5SP245 SNORD62A MIR320C1 EEF1A1P39 MIR331 H4C13 BANF1P5
MIR3178 RAC1P3 CDH12P3 MIR130B SNORA36B LINC00265-3P GAGE12I TUBBP2 SNX18P25 GAPDHP25 SNORD11B PRORP RNY4P4 ZFP64P1 NPM1P31 SUB1P4 RPL13P2 TEDAR SNORD45B TPT1P1 ATP5PFP1 AMMECR1-IT1 MIR4677 HMGB3P6 RPL35AP31
LY6G6F HMGA1P1 HMGB3P21 XAGE3 PPIAP21 GPR33 OR2A12 PNMA8B ATP5MFP1 CELF2-AS2 MTCO2P1 PCMTD1P2 GPHB5 RNA5SP242 RPL6P30 OR5A2 IGLV3-13 MIR646 NFE2L3P1 PRG3 FKBP1AP2 ZBED1P1 NOS2P2 KRTAP12-3 HMGN1P17
KRT8P1 FAM220BP PTCD2P2 ARF4P4 MIR657 LINC00853 RNU5F-4P OR5B1P MAPK6P4 TMA16P2 KRTAP13-1 SPTLC1P5 GHRH OR11M1P PATE1 MTND5P16 RPL11P5 APOC2 RESP18 OR9Q2 SNX18P23 LCE2B EFCAB3 OR7E122P BMPR1B
RPL31P60 LZTS1-AS1 KIF4CP FAM74A4 OR9I1 CHCHD3P2 MIR140 CSF2RBP1 RPL5P8 CXXC1P1 HYOU1 CLDN25 IDI2-AS1 DSCR10 STATH MIR645 OR7E155P GEMIN8P2 RNU6-50P RPS3AP46 MRPS18CP4 PEX5L-AS1 SMR3B DUX4L9 NKX2-4
ATP5F1BP1 CHRND KIRREL3-AS2 XIRP1 LINC00603 FITM1 PCNAP1 PLCL2-AS1 NECAB2 PLCL2 IQCF1 CHDH KPLCE SMR3A CXXC5 TRIM36-IT1 MIR124-1HG OLIG2 PRELID1P1 LINC01840 MTND1P3 POLR3KP2 ACTBP7 MIX23P5 BTF3P7
IFNK DEFA1 MRS2P2 TAAR5 RPL12P11 PHB1P7 MYLK2 LINC01556 TEX19 HHATL SALL1P1 CXorf58 SPMIP7 ARPC3P1 SSR3 IL12B LINC00029 TMEM217 CYSLTR2 LINC00160 RBMXP1 IPMKP1 KALRN LINC00276 ARHGAP42P2
MAFA STRA8 SNORA57 DHCR7 METTL21EP GRAMD1B SP7 MED28P8 ACHE RPL19P12 GPRIN1 IGFBP1 MIR381HG FLJ45079 TKTL1 TRIM54 SNORA53 SPATS1 LINC01553 CLPSL2 SLC1A4 CLEC18B CALML5 COL18A1-AS2 GFAP
HBG2 SMCO4 GP9 BARHL2 LGALSL SNORA30 SERPINH1P1

Gene set: bladder
A membranous sac in animals that serves as the receptacle of a liquid or contains gas. (BRENDA Tissue and Enzyme Source Ontology, BTO_0000123)
